Organism: Homo sapiens
Source: miEAA, miRTarBase mature

microRNAs (27):
hsa-miR-143-3p hsa-miR-203b-3p hsa-miR-205-3p hsa-miR-302a-5p hsa-miR-3606-3p hsa-miR-3919 hsa-miR-3925-3p hsa-miR-3942-3p hsa-miR-4423-5p hsa-miR-451b hsa-miR-4635 hsa-miR-4645-5p hsa-miR-4673 hsa-miR-4680-5p hsa-miR-4756-3p hsa-miR-4770 hsa-miR-4781-3p hsa-miR-494-3p hsa-miR-513a-3p hsa-miR-513c-3p hsa-miR-548e-5p hsa-miR-6088 hsa-miR-6501-5p hsa-miR-6762-3p hsa-miR-7158-3p
hsa-miR-744-3p hsa-miR-766-3p

microRNA set: CREG2
